protein branched polyubiquitination
Sus scrofa, Gene Ontology annotations

A protein ubiquitination process in which ubiquitin monomers are attached to a protein, and then ubiquitin polymers are formed by linkages between lysine residues at various positions of the ubiquitin monomers, forming branched linkages, such as K11/K48- or K11/K63-linked chains.

Identifier: GO:0141198
Parent terms: is a protein polyubiquitination
Aspect: biological process
Evidence codes: IEA electronic annotation; ISS sequence or structural similarity

Genes annotated directly (1):
- TRAF6 (TNF receptor associated factor 6): involved in, ISS; IEA

Genes annotated directly: involved in, IEA (12):
ANAPC1, ANAPC10, ANAPC15, ANAPC16, ANAPC4, ANAPC5, ANAPC7, CDC23, CDC26, LOC102165807, UBR4, UBR5
